specific granule membrane
Gallus gallus, Gene Ontology annotations

The lipid bilayer surrounding a specific granule, a granule with a membranous, tubular internal structure, found primarily in mature neutrophil cells. Most are released into the extracellular fluid. Specific granules contain lactoferrin, lysozyme, vitamin B12 binding protein and elastase.

Identifier: GO:0035579
Synonyms: secondary granule membrane
Parent terms: is a secretory granule membrane; part of specific granule
Aspect: cellular component
Evidence codes: IEA electronic annotation

Genes annotated directly (1):
- VAMP1 (vesicle-associated membrane protein 1 (synaptobrevin 1)): located in, IEA
